positive regulation of autophagic cell death
Homo sapiens, Gene Ontology annotations

Any process that activates or increases the frequency, rate or extent of autophagic cell death.

Identifier: GO:1904094
Synonyms: positive regulation of programmed cell death by macroautophagy; up regulation of autophagic cell death; up regulation of programmed cell death by macroautophagy; up-regulation of autophagic cell death; up-regulation of programmed cell death by macroautophagy; upregulation of autophagic cell death
Parent terms: is a positive regulation of programmed cell death; is a regulation of autophagic cell death
Regulates: positively regulates autophagic cell death
Aspect: biological process
Evidence codes: IMP mutant phenotype

Genes annotated directly (1):
- DAPK1 (death associated protein kinase 1): involved in, IMP PMID:11980920

Complexes and other annotated entities (1):
- DAPK1 - calmodulin complex: involved in, IMP PMID:11980920
